# colchicine

Organism: Homo sapiens
Source: DSigDB
Evidence: ChEMBL activity

Targets (8):
- ATAD5 (ATPase family AAA domain containing 5): Potency 460.9 nM
- CREBBP (CREB binding lysine acetyltransferase): Potency 5011.9 nM
- CYP1A2 (cytochrome P450 family 1 subfamily A member 2)
- CYP2C19 (cytochrome P450 family 2 subfamily C member 19): AC50 12589.2 nM; Potency 12589.3 nM
- CYP2C9 (cytochrome P450 family 2 subfamily C member 9): AC50 3162.28 nM; Potency 3162.3 nM
- CYP2D6 (cytochrome P450 family 2 subfamily D member 6 (gene/pseudogene)): Potency 794.3 nM; AC50 794.33 nM
- CYP3A4 (cytochrome P450 family 3 subfamily A member 4)
- GMNN (geminin DNA replication inhibitor): Potency 39.8 nM; Potency 33.7 nM; Potency 58.0 nM
